GO term: reelin-mediated signaling pathway
Species: Gallus gallus
Database: Gene Ontology annotations
Description: The series of molecular signals initiated by the binding of reelin (a secreted glycoprotein) to a receptor on the surface of a target cell, and ending with the regulation of a downstream cellular process, e.g. transcription.
Identifier: GO:0038026
Synonyms: reeler-mediated signaling pathway; reelin-mediated signal transduction pathway; reelin-mediated signalling pathway
Parent terms: is a cell surface receptor signaling pathway
Aspect: biological process
Evidence codes: IEA electronic annotation; ISS sequence or structural similarity

Genes annotated directly (4):
- FYN (FYN proto-oncogene, Src family tyrosine kinase): involved in, IEA; ISS
- DAB1 (DAB1, reelin adaptor protein): involved in, IEA
- RELN (reelin): involved in, IEA; ISS
- PAFAH1B1 (platelet activating factor acetylhydrolase 1b regulatory subunit 1): involved in, ISS; IEA
